# MSANTD3 (Myb/SANT DNA binding domain containing 3)

Organism: Homo sapiens
Source: ChEA3 tissue library, colon
Content: genes co-expressed with the factor in samples of this tissue

Co-expressed genes (300):
CDK2AP1, RAI14, PGBD1, FJX1, PVR, UBTD1, DUSP14, TEAD4, DEGS1, CHST14, SLC41A1, TUBB6, MAP7D3, RP11-73M18.2, WASF1, AC108463.2, SCRN1, VAT1, USP13, PIR, PLS3, TSLIG3A, CAV1, TULP3, MAP4K4,
RDX, NUAK1, LDLRAD3, ARHGAP23, MYH10, ANXA5, SHCBP1, ASAP1, HOMER3, TXNRD1, YWHAG, KIF20A, KIFBP, DYNC1LI1, IKBIP, RGS20, PEA15, AMOTL2, GPX8, DBN1, CTNNAL1, TPGS2, LRRC8A, CAVIN1, GPR3,
DYRK3, TPST1, ZNF618, TMEM237, DIAPH3, DBIL5P, ZNF697, CKAP2L, CALU, PXDN, AC093616.4, WDR53, ABLIM3, BICD1, FTSJ1, CNTNAP1, ARL13B, MYLK2, KPNA3, CEP55, TMEFF1, SMIM13, TGIF2-RAB5IF, JADE3, MTHFD1L,
NT5DC2, CAV2, SNRPEP4, COPS8, NUFIP1, WWC2, KIF3C, SLC9B2, PDGFB, CORO1C, FOSL1, CRIM1, METAP2, SKA2, CDR2L, FOXM1, PRPS1, TENM3, PLBD2, CCDC74B, TBX18, PLOD1, GALNT18, B3GLCT, POPDC3,
C4orf46, ANKRD2, REXO2, CAMSAP2, FSCN1, DNAJC8, TIMM23, FKBP10, SSB, DTD1, STARD3NL, RP11-57B24.1, NXN, ZBTB2, PIP5K1A, PSMB7, ANLN, TUBG1, TEAD2, STX2, FXR1, TTC27, THSD1, VIM, RUSC2,
FAM171B, CEP170, STK32B, TNFAIP1, CTD-2319I12.10, IPO9, COL13A1, ZSCAN21, EVA1A, VEPH1, STMN1, PWP1, EHD2, RPL26L1, RTL8B, TUBA1B, N4BP3, ARMCX6, KIF23, CCND1, STIP1, CHST3, PARP2, ARSJ, ERCC2,
TRPV4, TWSG1, GNA12, PALM2AKAP2, E2F7, SMS, FOXC2, TPX2, CCT4, PHF19, ATP6V1E2, TGFB2, ANKRD1, HAT1, P3H3, EIF2S1, HMGA1P1, NPM1, DOLK, RAB11FIP5, LATS2, TUBB, GPR75, KIF17, BLMH,
PINX1, PNO1, RCN1, SPHK1, MAPK12, SH2D5, HYAL2, ABCF2, PTPN14, CDK2AP2P2, TRIP13, PCDHGA4, ANKRD50, ERCC6L, THBS1, MRPL17, SLC4A11, PRAF2, RP11-1012A1.7, TAF3, CUL4B, SMYD2, RP11-989E6.13, LAMC1, USP14,
GARS1, LSM12P1, UBQLN1, INSYN2B, PSMC1, MCFD2, RINT1, RP11-1166P10.1, PRC1, MED27, LYAR, PRR11, EBNA1BP2, CACHD1, GATA2, TNFSF18, IQCJ-SCHIP1, PEAR1, ZC3HC1, PHTF1, SPDL1, UBE2SP1, SLC35B4, CCDC74A, TOMM34,
HIP1, SH3GL1, UTP4, BCAT1, CNN3, PPFIBP1, ELK3, WBP11, RPF2, HROB, WDCP, FAF2, SHC1, CUL2, PSMC2, F2R, FRMD6, CKAP2, NKIRAS1, POLR3G, CCN2, BICD2, MED1, AP2M1, GRPEL2,
CENPO, TSN, ABCE1, PCDHGA12, TM2D2, VPS18, SRM, PCGF6, GNG11, CCNJ, CSTF3, RUMY3, YBX1, GBE1, RPP40, MAP4, DLGAP5, TEX30, NR2F1, PCDHGA11, KPNA2, SLC12A4, ROBO4, KIRREL1, CDC25A,
ARHGEF10, ENG, UBFD1, DHX33, TIPIN, ILF2, RPL13AP5, CTC-360G5.8, SAE1, NIFK, BMP6, DIPK1B, ALCAM, CNTNAP3P2, AURKA, AL022067.1, CTPS1, AJUBA, SMG8, NCAPG, TGFBRAP1, GLRB, MICB, NME1, EXOSC9
